regulation of translational elongation
Dictyostelium discoideum, Gene Ontology annotations

Any process that modulates the frequency, rate, extent or accuracy of translational elongation.

Identifier: GO:0006448
Parent terms: is a regulation of translation
Regulates: regulates translational elongation
Child terms with annotated genes: negative regulation of translational elongation (5); regulation of translational frameshifting (3)
Aspect: biological process
Evidence codes: ISS sequence or structural similarity

Genes annotated directly (3):
- DDB_G0279487 (GCN1-like protein): acts upstream of or within, ISS
- abcF1 (ABC transporter-related protein): acts upstream of or within, ISS PMID:12456012
- abcF4 (hypothetical protein): acts upstream of or within, ISS PMID:12456012

Further genes annotated to more specific terms (5):
abcF3, DDB_G0285529, DDB_G0285531, gpbB, srp9
